# PD232674

Organism: Homo sapiens
Source: Probes & Drugs

Targets (14):
- ALDH1A1 (aldehyde dehydrogenase 1 family member A1): biochemical pActivity 4.45
- APEX1 (apurinic/apyrimidinic endodeoxyribonuclease 1): biochemical pActivity 4.9
- BLM (BLM RecQ like helicase): biochemical pActivity 4.45
- FFP: biochemical pActivity 6.0
- KDM4E (lysine demethylase 4E): biochemical pActivity 4.6
- L3MBTL1 (L3MBTL histone methyl-lysine binding protein 1): biochemical pActivity 4.5
- M1AAP: biochemical pActivity 4.9
- MAPT (microtubule associated protein tau): biochemical pActivity 4.75
- PKM (pyruvate kinase M1/2): biochemical pActivity 4.4
- POLB (DNA polymerase beta): biochemical pActivity 4.7
- REP: biochemical pActivity 4.62
- SKA: biochemical pActivity 5.52
- TDP1 (tyrosyl-DNA phosphodiesterase 1): biochemical pActivity 4.85
- TGR: biochemical pActivity 4.3
